impaired skin barrier function
Mus musculus, Mouse Genome Informatics, Mammalian Phenotype annotations of single-gene genotypes

impaired ability of the skin to regulate water loss; frequently leads to dehydration

Identifier: MP:0002796
Parent terms: is a abnormal fluid regulation; is a abnormal skin physiology

Genes whose perturbation gives this phenotype (67):
- Chuk (conserved helix-loop-helix ubiquitous kinase): Chuk<tm1Aki>/Chuk<tm1Aki> PMID:10195895; Chuk<tm1Ver>/Chuk<tm1Ver> PMID:10346820
- Cyp26b1 (cytochrome P450, family 26, subfamily b, polypeptide 1): Cyp26b1<tm1Hmd>/Cyp26b1<tm1Hmd> PMID:22366455
- Sav1 (salvador family WW domain containing 1): Sav1<tm1Dlim>/Sav1<tm1Dlim> PMID:18369314
- Cyp27b1 (cytochrome P450, family 27, subfamily b, polypeptide 1): Cyp27b1<tm1Star>/Cyp27b1<tm1Star> PMID:15102089
- Tgm3 (transglutaminase 3, E polypeptide): Tgm3<tm1Sjo>/Tgm3<tm1Sjo> PMID:23884312
- Casp14 (caspase 14): Casp14<tm1Wdec>/Casp14<tm1Wdec> PMID:17515931
- Alox12 (arachidonate 12-lipoxygenase): Alox12<tm1Fun>/Alox12<tm1Fun> PMID:10383730
- Cldn1 (claudin 1): Cldn1<tm1Sts>/Cldn1<tm1Sts> PMID:11889141
- Trp63 (transformation related protein 63): Trp63<tm2Brd>/Trp63<tm2Brd> PMID:10227293; Trp63<tm1Brd>/Trp63<tm1Brd> PMID:10227293
- Spink5 (serine peptidase inhibitor, Kazal type 5): Spink5<tm1Drh>/Spink5<tm1Drh> PMID:15590704; Spink5<tm1Hov>/Spink5<tm1Hov> PMID:15619623; Spink5<Tn(Pgk2-sb10,sb-Tyr)1498Ove>/Spink5<Tn(Pgk2-sb10,sb-Tyr)1498Ove> PMID:15466487
- Klf4 (Kruppel-like transcription factor 4 (gut)): Klf4<tm1Efu>/Klf4<tm1Efu> PMID:10431239
- Tcrd (T cell receptor delta chain): Tcrd<tm1Mom>/Tcrd<tm1Mom> PMID:16439970
- Flg (filaggrin): Flg<ft>/Flg<ft> PMID:19349982; Flg<ft>/Flg<ft> PMID:22366455
- Ovol1 (ovo like zinc finger 1): Ovol1<tm1Efu>/Ovol1<tm1Efu> PMID:17049212
- Abca12 (ATP-binding cassette, sub-family A member 12): Abca12<tm1Shzu>/Abca12<tm1Shzu> PMID:18632686; Abca12<tm1Lex>/Abca12<tm1Lex> PMID:18957418; Abca12<el12>/Abca12<el12> PMID:18802465; 1 more
- Ptges3 (prostaglandin E synthase 3): Ptges3<Gt(RST271)Byg>/Ptges3<Gt(RST271)Byg> PMID:17000766; Ptges3<Gt(W069F07)Wrst>/Ptges3<Gt(W069F07)Wrst> PMID:17000766
- Kdf1 (keratinocyte differentiation factor 1): Kdf1<tm1a(EUCOMM)Wtsi>/Kdf1<tm1a(EUCOMM)Wtsi> PMID:24075906; Kdf1<shd>/Kdf1<tm1a(EUCOMM)Wtsi> PMID:24075906; Kdf1<shd>/Kdf1<shd> PMID:24075906
- Tnfrsf1a (tumor necrosis factor receptor superfamily, member 1a): Tnfrsf1a<tm1Mak>/Tnfrsf1a<tm1Mak> PMID:10606630
- Nsmaf (neutral sphingomyelinase (N-SMase) activation associated factor): Nsmaf<tm1Mkr>/Nsmaf<tm1Mkr> PMID:10228161
- Sbsn (suprabasin): Sbsn<em1Ham>/Sbsn<em1Ham> PMID:32884021
- Zfp750 (zinc finger protein 750): Zfp750<tm1b(EUCOMM)Wtsi>/Zfp750<tm1b(EUCOMM)Wtsi> PMID:37115925
- Tgm1 (transglutaminase 1, K polypeptide): Tgm1<tm1Kfyn>/Tgm1<tm1Kfyn> PMID:11805136
- Elovl3 (ELOVL fatty acid elongase 3): Elovl3<tm1Jaco>/Elovl3<tm1Jaco> PMID:14581464
- Robo4 (roundabout guidance receptor 4): Robo4<tm1Kzh>/Robo4<tm1Kzh> PMID:18345009
- Nipal4 (NIPA-like domain containing 4): Nipal4<tm1Akih>/Nipal4<tm1Akih> PMID:29174370
- Dgat2 (diacylglycerol O-acyltransferase 2): Dgat2<tm1Far>/Dgat2<tm1Far> PMID:14668353
- Aloxe3 (arachidonate lipoxygenase 3): Aloxe3<tm1.2Krie>/Aloxe3<tm1.2Krie> PMID:22832496
- Pnpla1 (patatin-like phospholipase domain containing 1): Pnpla1<tm1.1Fpwr>/Pnpla1<tm1.1Fpwr> PMID:27751867; Pnpla1<tm1Murm>/Pnpla1<tm1Murm> PMID:28248300; Pnpla1<tm1a(KOMP)Wtsi>/Pnpla1<tm1a(KOMP)Wtsi> PMID:28369476
- Krt16 (keratin 16): Krt16<tm1(KOMP)Vlcg>/Krt16<tm1(KOMP)Vlcg> PMID:22336941
- Scd2 (stearoyl-Coenzyme A desaturase 2): Scd2<tm1Myz>/Scd2<tm1Myz> PMID:16118274
- Bcl11b (B cell leukemia/lymphoma 11B): Bcl11b<tm1.2Leid>/Bcl11b<tm1.2Leid> PMID:19092943
- Slc27a4 (solute carrier family 27 (fatty acid transporter), member 4): Slc27a4<tm1Wsr>/Slc27a4<tm1Wsr> PMID:12821645; Slc27a4<tm1.1Wsr>/Slc27a4<tm1.1Wsr> PMID:16354193; Slc27a4<tm1.1Wsr>/Slc27a4<tm1.1Wsr> PMID:12821645
- Fabp5 (fatty acid binding protein 5, epidermal): Fabp5<tm1Kdo>/Fabp5<tm1Kdo> PMID:11874481
- Cd44 (CD44 antigen): Cd44<tm1Hbg>/Cd44<tm1Hbg> PMID:16557236
- Gja1 (gap junction protein, alpha 1): Gja1<tm4Kwi>/Gja1<tm4Kwi> PMID:15282340
- Ripk4 (receptor-interacting serine-threonine kinase 4): Ripk4<tm1Pmh>/Ripk4<tm1Pmh> PMID:25430793
- Nin (ninein): Nin<tm1d(EUCOMM)Hmgu>/Nin<tm1d(EUCOMM)Hmgu> PMID:30923192
- Elovl1 (ELOVL fatty acid elongase 1): Elovl1<tm1.1Akih>/Elovl1<tm1.1Akih> PMID:23689133
- Ltbp4 (latent transforming growth factor beta binding protein 4): Ltbp4<Gt(E301B04)Wrst>/Ltbp4<Gt(E301B04)Wrst> PMID:25713297
- Grhl3 (grainyhead like transcription factor 3): Grhl3<tm1Bogi>/Grhl3<tm1Bogi> PMID:16949565
- Kprp (keratinocyte expressed, proline-rich): Kprp<tm1Msug>/Kprp<+> PMID:30905808
- Cers3 (ceramide synthase 3): Cers3<tm1.1Rsnd>/Cers3<tm1.1Rsnd> PMID:22038835
- Sdr9c7 (4short chain dehydrogenase/reductase family 9C, member 7): Sdr9c7<em1Maak>/Sdr9c7<em1Maak> PMID:31671075
- Krt1 (keratin 1): Krt1<tm1Tmm>/Krt1<tm1Tmm> PMID:23132931
- Rassf9 (Ras association (RalGDS/AF-6) domain family (N-terminal) member 9): Rassf9<Tg(PDLIM7*)2Cml>/Rassf9<Tg(PDLIM7*)2Cml> PMID:21445300
- Krt2 (keratin 2): Krt2<tm1a(KOMP)Wtsi>/Krt2<tm1a(KOMP)Wtsi> PMID:24751727
- Tmem79 (transmembrane protein 79): Tmem79<ma>/Tmem79<ma> PMID:24060273; Tmem79<ma>/Tmem79<ma> PMID:24084074
- Pkp1 (plakophilin 1): Pkp1<tm2d(KOMP)Wtsi>/Pkp1<tm2d(KOMP)Wtsi> PMID:27033150
- Tmprss13 (transmembrane protease, serine 13): Tmprss13<tm1Dgen>/Tmprss13<tm1Dgen> PMID:24832573
- Jup (junction plakoglobin): Jup<tm1Kem>/Jup<tm1Kem> PMID:8954745
- Sfn (stratifin): Sfn<Er>/Sfn<+> PMID:24075906
- Slurp2 (secreted Ly6/Plaur domain containing 2): Slurp2<tm1.1Sgy>/Slurp2<tm1.1Sgy> PMID:26967477
- Prss8 (serine protease 8 (prostasin)): Prss8<Gt(IST10122F12)Tigm>/Prss8<Gt(IST10122F12)Tigm> PMID:22952456; Prss8<tm1.1Bug>/Prss8<tm1.1Bug> PMID:24706745; Prss8<tm1.1Bug>/Prss8<Gt(IST10122F12)Tigm> PMID:24706745
- Loricrin (loricrin cornified envelope precursor protein): Loricrin<tm1Der>/Loricrin<tm1Der> PMID:11038185
- Alox12b (arachidonate 12-lipoxygenase, 12R type): Alox12b<mmy>/Alox12b<mmy> PMID:17429434; Alox12b<tm1.1Krie>/Alox12b<tm1.1Krie> PMID:17403930
- Dsc1 (desmocollin 1): Dsc1<tm1Dga>/Dsc1<tm1Dga> PMID:11714727
- Scd1 (stearoyl-Coenzyme A desaturase 1): Scd1<ab-2J>/Scd1<ab-2J> PMID:10854228
- Cyp4f39 (cytochrome P450, family 4, subfamily f, polypeptide 39): Cyp4f39<em1Akih>/Cyp4f39<em1Akih> PMID:31356814
- Abhd5 (abhydrolase domain containing 5): Abhd5<tm1.1Rze>/Abhd5<tm1.1Rze> PMID:20023287
- Sgpp1 (sphingosine-1-phosphate phosphatase 1): Sgpp1<tm1(KOMP)Vlcg>/Sgpp1<tm1(KOMP)Vlcg> PMID:23637227
- Elovl4 (ELOVL fatty acid elongase 4): Elovl4<tm1Wked>/Elovl4<tm1Wked> PMID:17356513; Elovl4<tm1Kzh>/Elovl4<tm1Kzh> PMID:17304340; Elovl4<tm2Kzh>/Elovl4<tm2Kzh> PMID:17304340
- Card14 (caspase recruitment domain family, member 14): Card14<em1Maak>/Card14<em1Maak> PMID:39159782
- Rarg (retinoic acid receptor, gamma): Rarg<tm1Ipc>/Rarg<tm1Ipc> PMID:16751185
- St14 (suppression of tumorigenicity 14 (colon carcinoma)): St14<tm1Bug>/St14<tm1Bug> PMID:12032844; St14<tm2Bug>/St14<tm2Bug> PMID:14638864; St14<tm1Bug>/St14<tm1Bug> PMID:14638864; 2 more
- Acer1 (alkaline ceramidase 1): Acer1<tm1a(EUCOMM)Wtsi>/Acer1<tm1a(EUCOMM)Wtsi> PMID:27126290
- Slurp1 (secreted Ly6/Plaur domain containing 1): Slurp1<tm1Lex>/Slurp1<tm1Lex> PMID:24499735
- Tmprss11f (transmembrane protease, serine 11f): Tmprss11f<em1Nju>/Tmprss11f<em1Nju> PMID:28338078; Tmprss11f<em1Bug>/Tmprss11f<em1Bug> PMID:31501243
